MP:0002878 abnormal corticospinal tract morphology
Mus musculus, Enrichr library MGI Mammalian Phenotype 2017

Set type: genes associated with a phenotype

Genes (10):
- Dcc (DCC netrin 1 receptor)
- Als2 (alsin Rho guanine nucleotide exchange factor)
- Bhlhe22 (basic helix-loop-helix family, member e22)
- Chn1 (chimerin 1)
- Efnb3 (ephrin B3)
- Epha4 (Eph receptor A4)
- Hspd1 (heat shock protein 1 (chaperonin))
- L1cam (L1 cell adhesion molecule)
- Ntn1 (netrin 1)
- Sod1 (superoxide dismutase 1, soluble)
